Gene list: mitotic cytokinesis (GO:0000281)
Species: Danio rerio
Database: FishEnrichr library GO Biological Process 2018
Set type: genes annotated to a Gene Ontology biological process

Genes (47):
anln, arl3b, aurkb, cdt1, cep55l, cetn2, cetn4, chmp4ba, fbxo5, kif23, LOC100005038, LOC100331508, nusap1, racgap1, rtkn2, rtknb, sept2, septin10, septin12, septin15, septin3, septin4a, septin5a, septin5b, septin6,
septin7a, septin7b, septin8a, septin8b, septin9a, septin9b, si:ch211-282j17, si:ch211-285c6, si:ch73-170d6, si:dkey-187j14, si:dkey-201l21, si:dkey-40c11, snap25a, spast, unc119a1, unc119b, zgc:162239, zgc:171695, zgc:172065, zgc:172075, zgc:195077, zgc:63587
